Phenotype: decreased response to mitotic G2 DNA damage checkpoint signaling
Species: Schizosaccharomyces pombe
Database: PomBase single-locus phenotype annotations
Description: A cellular process phenotype in which a mitotic cell cycle arrest that normally occurs in response to the mitotic G2 DNA damage checkpoint is decreased. The mitotic G2 DNA damage checkpoint negatively regulates progression through the G2/M transition of the mitotic cell cycle in response to DNA damage. In a mutant, the checkpoint may fail to arrest or delay cell cycle progression under appropriate conditions, or the incidence or duration of arrest or delay may differ from wild type under any specified set of conditions.
Identifier: FYPO:0004372
Synonyms: decreased mitotic G2 DNA damage checkpoint during vegetative growth; reduced response to mitotic G2 DNA damage checkpoint signaling
Parent terms: is a abnormal mitotic G2 DNA damage checkpoint

Genes whose perturbation gives this phenotype (5):
- rfc3 (DNA replication factor C complex subunit Rfc3): rfc3-1 (amino_acid_mutation, Not assayed or wild type, Western blot assay) PMID:10588638
- set9 (histone lysine H4-K20 methyltransferase Set9): set9delta (deletion, competitive growth assay) PMID:15550243
- crb2 (DNA repair protein): crb2delta (deletion, microscopy) PMID:15550243
- spp1 (DNA primase catalytic subunit Spp1): spp1-14 (unknown, Not assayed or wild type, Western blot assay) PMID:11160827; spp1-4 (unknown, Not assayed or wild type, Western blot assay) PMID:11160827; spp1-21 (unknown, Not assayed or wild type, Western blot assay) PMID:11160827
- tel2 (TTT co-chaperone complex LRR repeat subunit Tel2): tel2-C307Y (amino_acid_mutation, Not assayed or wild type, Western blot assay) PMID:31332096
